microRNA set: Regulation of TP53 Activity through Acetylation
Species: Homo sapiens
Database: miEAA, miRPathDB Reactome mature

microRNAs (28):
hsa-miR-29b-3p, hsa-miR-6069, hsa-miR-184, hsa-miR-188-5p, hsa-miR-1238-5p, hsa-miR-625-3p, hsa-miR-4758-5p, hsa-miR-5010-5p, hsa-miR-382-3p, hsa-miR-126-3p, hsa-miR-423-3p, hsa-miR-4447, hsa-miR-4472, hsa-miR-101-5p, hsa-miR-877-3p, hsa-miR-193b-3p, hsa-miR-4665-5p, hsa-miR-92b-5p, hsa-miR-1275, hsa-miR-425-5p, hsa-miR-140-5p, hsa-miR-4525, hsa-miR-574-3p, hsa-miR-365a-3p, hsa-miR-5187-5p,
hsa-miR-138-5p, hsa-miR-1296-5p, hsa-miR-200c-3p
